Disease: atrial heart septal defect 7
Species: Rattus norvegicus
Database: Alliance of Genome Resources disease annotations
Description: An atrial heart septal defect that has material basis in heterozygous mutation in the NKX2-5 gene on chromosome 5q35.
Identifier: DOID:0110112
Synonyms: ASD7; ASD with or without atrioventricular conduction defects; ATRIAL SEPTAL DEFECT 7; ATRIAL SEPTAL DEFECT 7 WITH OR WITHOUT ATRIOVENTRICULAR CONDUCTION DEFECTS; atrial septal defect 7, with or without AV conduction defects; atrial septal defect-atrioventricular conduction defects syndrome
Parent terms: is a autosomal dominant disease; is a atrioventricular block; is a atrial heart septal defect; is a Atrial Septal Defect with Atrioventricular Conduction Defects
Evidence codes: IEA electronic annotation

Associated genes (1):
- Nkx2-5 (NK2 homeobox 5): implicated via orthology, IEA based on NKX2-5 (Hsa), Nkx2-5 (Mmu)
